Organism: Homo sapiens
Source: ChEA3, GTEx co-expression library
Content: the 300 genes whose expression follows the factor's most closely across GTEx samples

Co-expressed genes (300):
SLC39A1, TNFRSF1A, SBNO2, OSMR, TNIP2, PPRC1, BCL3, RELA, EHMT2, STOM, PLSCR1, UBE2D3, PTPN1, CDK2, NOD1, AMZ2P1, TCEA2, DTX3L, IFITM3, IL13RA1, XRN2, STK3, MCMBP, DDX21, EVI5L,
IL15RA, MSN, RNFT2, TTLL1, LANCL2, FRS3, GDPD1, SERP2, PIN1, IL4R, CEP15, DCTN1, CNNM1, NDRG3, ABCB9, CBX1, SLC30A7, ARHGAP33, KIAA0040, FOXRED2, ACSL6, BTRC, TCEAL5, PNRC1, CEBPD,
MAP7D2, PUM3, CALM2, FSD1, ASIC1, ABHD8, KIF3A, CACNG7, BTBD8, CSMD1, FAM169A, EIF4A1, MLST8, SUSD6, STING1, KHDC1, PODXL2, ZNF428, NYAP1, RELB, NFKB1, TEF, USP46, CCDC106, IGSF8,
CDIP1, MAP3K8, GET1, RNF187, REEP2, RGS7, BNIP2, CCDC71L, BEND6, NOL4, KCNQ2, PNMA8A, IL1R1, SCAMP5, TTBK1, MAPT, LRRC4B, FAM135B, RBMS1, MAPK1IP1L, CEND1, LPCAT3, BRINP1, TRIM37, YWHAE,
LINC01649, CD93, NAPEPLD, CELF4, KCNJ9, IQSEC2, ATP6V0E2, CADM2, PHYHIPL, FAIM2, APBA1, MAPRE3, WASF1, UPF3A, VSTM2B, ENDOV, CELF5, BRSK1, FNDC3B, CACNA1B, HIPK3, GDAP1, CLASP2, MORN4, PPP2R2C,
FBXO44, KIF1A, GABPB1, GNAO1, DNAJC27-AS1, APC2, STMN1, TRAPPC2L, ANKRD13B, CA11, CRISPLD2, MPP2, KIF5C, MAPK8IP2, DYNLL2, ERI3, NFIL3, ASPHD1, GPRASP3, TMEM161B-DT, NUCB1, VPS26B, PURG, SEPTIN3, APOL1,
WBP1L, DEAF1, PRKACB, DLG2, MTA3, SYT11, RIPPLY2, FRRS1L, GDAP1L1, RALYL, CALM1, CASKIN1, NR4A2, FAM168A, BRD4, OTUD6B-AS1, B4GALT1, SV2A, CPT1C, GRIA2, STMN3, C1RL, PRRT1, APBA2, VAMP2,
ARL3, EPB41L1, DLG4, ATF6, CSTPP1, TSPYL4, ADORA1, SYT3, MYT1L, IFI16, RUNDC3A, PGBD5, NAT14, CHCHD6, PPP2R2B, FUNDC1, FAM171A2, ADAMTS9, PAAF1, LTBR, HNRNPF, RBM7, RBM4B, PSME3IP1, CPNE6,
LRRTM2, ZIM2-AS1, JPH4, TMED5, FAM20C, LMTK3, ABHD14A, ANK2, SHC1, PHLDB2, MAGEE1, MAP6, COA5, SCN2B, PTPRA, PARP9, SRSF4, IL18BP, ARL6IP1, PDZD4, BTBD2, TAGLN3, ZNF415, AKAP13, MAPK9,
SRGAP3, AZIN2, TCEAL7, PCYT1B, SIRT3, ANKS1B, CALM3, RAB11FIP4, ACTL6B, TMEM59L, PVR, MAPK10, CORO2B, PPP1R3E, PIANP, SNPH, ETF1, DENND6B, THRA, CDK5R1, SPAG16, BEX4, PARP2, DNM3, ATAT1,
PRKCZ, CAMTA1, CLIP3, GRIN1, CPEB3, FAM217B, ARNT2, DPF1, NUDCD3, CNTN1, KIFC2, KIFAP3, DZIP1, TEP1, SNAP91, CLSTN1, MIR9-2HG, PITHD1, TCEAL6, PHC2, GNG3, HDAC11, HSD11B1L, KIF3C, DYNLT2B,
TRIM2, RAB40B, GDI1, NAP1L2, HPCAL4, MAPKAPK2, KIAA0319, IGIP, SANBR, ZNFX1, FBLL1, CHRNB2, ADGRB3, ASTN1, RIMS4, LGI1, CCSAP, SNTG1, FAM149B1, TMEM255B, ATP9A, DLGAP3, CDK5, TMEM240, LCMT1

Transcription factor: STAT3 (signal transducer and activator of transcription 3)
